Set: C32-skin
Species: Homo sapiens
Database: Enrichr library Achilles fitness
Set type: genes whose shRNA knockdown changes the fitness of a cancer cell line more than in other lines
Resource: http://www.broadinstitute.org/achilles

Fitness increased (149):
- HNRNPK (heterogeneous nuclear ribonucleoprotein K)
- EXOSC4 (exosome component 4)
- ATP5MF-PTCD1 (ATP5MF-PTCD1 readthrough)
- SLC30A8 (solute carrier family 30 member 8)
- MLC1 (modulator of VRAC current 1)
- KIFC1 (kinesin family member C1)
- GALNS (galactosamine (N-acetyl)-6-sulfatase)
- RPL23AP64 (ribosomal protein L23a pseudogene 64)
- TMEM9 (transmembrane protein 9)
- TGIF2 (TGFB induced factor homeobox 2)
- TRIM33 (tripartite motif containing 33)
- CCR10 (C-C motif chemokine receptor 10)
- DNAI1 (dynein axonemal intermediate chain 1)
- FIP1L1 (factor interacting with PAPOLA and CPSF1)
- USP17L4 (ubiquitin specific peptidase 17 like family member 4)
- VARS1 (valyl-tRNA synthetase 1)
- UGT1A1 (UDP glucuronosyltransferase family 1 member A1)
- CBLL2 (Cbl proto-oncogene like 2)
- PRDM1 (PR/SET domain 1)
- RNASEH2A (ribonuclease H2 subunit A)
- CPE (carboxypeptidase E)
- ESX1 (ESX homeobox 1)
- LIN52 (lin-52 DREAM MuvB core complex component)
- GTF2I (general transcription factor IIi)
- AHCYL1 (adenosylhomocysteinase like 1)
- CWC22 (CWC22 spliceosome associated protein)
- OR2T12 (olfactory receptor family 2 subfamily T member 12)
- RPL22 (ribosomal protein L22)
- PLS3 (plastin 3)
- MED30 (mediator complex subunit 30)
- CLASP2 (cytoplasmic linker associated protein 2)
- ILK (integrin linked kinase)
- NUP205 (nucleoporin 205)
- HAAO (3-hydroxyanthranilate 3,4-dioxygenase)
- DLX6 (distal-less homeobox 6)
- CD79A (CD79a molecule)
- EIF2B4 (eukaryotic translation initiation factor 2B subunit delta)
- TXNDC15 (thioredoxin domain containing 15)
- EIF2B5 (eukaryotic translation initiation factor 2B subunit epsilon)
- ATP2A2 (ATPase sarcoplasmic/endoplasmic reticulum Ca2+ transporting 2)
- SLC17A5 (solute carrier family 17 member 5)
- ZNF84 (zinc finger protein 84)
- ARNT (aryl hydrocarbon receptor nuclear translocator)
- PUF60 (poly(U) binding splicing factor 60)
- PLCD3 (phospholipase C delta 3)
- SLC12A1 (solute carrier family 12 member 1)
- SLC15A4 (solute carrier family 15 member 4)
- TRIM48 (tripartite motif containing 48)
- SNHG29 (small nucleolar RNA host gene 29)
- PEBP4 (phosphatidylethanolamine binding protein 4)
- HNRNPM (heterogeneous nuclear ribonucleoprotein M)
- SLC39A13 (solute carrier family 39 member 13)
- TYROBP (transmembrane immune signaling adaptor TYROBP)
- RBM47 (RNA binding motif protein 47)
- MYBBP1A (MYB binding protein 1a)
- THOC6 (THO complex subunit 6)
- ZC3H18 (zinc finger CCCH-type containing 18)
- FFAR3 (free fatty acid receptor 3)
- TRIM49D2 (tripartite motif containing 49D2)
- MTMR14 (myotubularin related protein 14)
- GRIA4 (glutamate ionotropic receptor AMPA type subunit 4)
- NPC1 (NPC intracellular cholesterol transporter 1)
- RPS4X (ribosomal protein S4 X-linked)
- DARS1 (aspartyl-tRNA synthetase 1)
- LOC390705 (protein phosphatase 2 regulatory subunit B''beta pseudogene)
- NUP58 (nucleoporin 58)
- NUP93 (nucleoporin 93)
- KCNJ10 (potassium inwardly rectifying channel subfamily J member 10)
- GNG7 (G protein subunit gamma 7)
- MTHFD1 (methylenetetrahydrofolate dehydrogenase, cyclohydrolase and formyltetrahydrofolate synthetase 1)
- TBX3 (T-box transcription factor 3)
- KDM1A (lysine demethylase 1A)
- MXI1 (MAX interactor 1, dimerization protein)
- ATXN10 (ataxin 10)
- PARP16 (poly(ADP-ribose) polymerase family member 16)
- QDPR (quinoid dihydropteridine reductase)
- DYNC1H1 (dynein cytoplasmic 1 heavy chain 1)
- EIF4G1 (eukaryotic translation initiation factor 4 gamma 1)
- CALML3 (calmodulin like 3)
- ADORA1 (adenosine A1 receptor)
- CHRM4 (cholinergic receptor muscarinic 4)
- MYBL2 (MYB proto-oncogene like 2)
- SRSF3 (serine and arginine rich splicing factor 3)
- SELE (selectin E)
- DPP9 (dipeptidyl peptidase 9)
- NR2F6 (nuclear receptor subfamily 2 group F member 6)
- UGT1A7 (UDP glucuronosyltransferase family 1 member A7)
- WNT4 (Wnt family member 4)
- GTF3A (general transcription factor IIIA)
- CLEC3B (C-type lectin domain family 3 member B)
- MED14 (mediator complex subunit 14)
- PTGER1 (prostaglandin E receptor 1)
- OGG1 (8-oxoguanine DNA glycosylase)
- HNF1A (HNF1 homeobox A)
- LOC100506859
- PI4KAP1 (phosphatidylinositol 4-kinase alpha pseudogene 1)
- PVR (PVR cell adhesion molecule)
- LUC7L2 (LUC7 like 2, pre-mRNA splicing factor)
- RXRG (retinoid X receptor gamma)
- COPA (coat protein complex I subunit alpha)
- UBE4B (ubiquitination factor E4B)
- CDC5L (cell division cycle 5 like)
- SSRP1 (structure specific recognition protein 1)
- EIF4A3 (eukaryotic translation initiation factor 4A3)
- ENPP3 (ectonucleotide pyrophosphatase/phosphodiesterase 3)
- EIF6 (eukaryotic translation initiation factor 6)
- CD200R1 (CD200 receptor 1)
- EGR2 (early growth response 2)
- FGF3 (fibroblast growth factor 3)
- PMPCB (peptidase, mitochondrial processing subunit beta)
- RPS29 (ribosomal protein S29)
- CCT6A (chaperonin containing TCP1 subunit 6A)
- ZNF546 (zinc finger protein 546)
- SMARCE1 (SWI/SNF related BAF chromatin remodeling complex subunit E1)
- THRAP3 (thyroid hormone receptor associated protein 3)
- PRPF18 (pre-mRNA processing factor 18)
- EIF4E (eukaryotic translation initiation factor 4E)
- TUBB8 (tubulin beta 8 class VIII)
- NUP160 (nucleoporin 160)
- CAPN9 (calpain 9)
- PMS2 (PMS1 homolog 2, mismatch repair system component)
- CBR3 (carbonyl reductase 3)
- MPG (N-methylpurine DNA glycosylase)
- LOC647208 (protein phosphatase 2 regulatory subunit B''beta pseudogene)
- NDUFA11 (NADH:ubiquinone oxidoreductase subunit A11)
- CCND3 (cyclin D3)
- GNS (glucosamine (N-acetyl)-6-sulfatase)
- TRIM53AP (tripartite motif containing 53A, pseudogene)
- HMGB1 (high mobility group box 1)
- TRRAP (transformation/transcription domain associated protein)
- STAT6 (signal transducer and activator of transcription 6)
- CXCL2 (C-X-C motif chemokine ligand 2)
- COPZ1 (coat protein complex I subunit zeta 1)
- LSM6 (LSM6 homolog, U6 small nuclear RNA and mRNA degradation associated)
- TP53 (tumor protein p53)
- WWOX (WW domain containing oxidoreductase)
- SNRNP27 (small nuclear ribonucleoprotein U4/U6.U5 subunit 27)
- MKRN3 (makorin ring finger protein 3)
- PLRG1 (pleiotropic regulator 1)
- SEMA5A (semaphorin 5A)
- AKAP8 (A-kinase anchoring protein 8)
- HIBADH (3-hydroxyisobutyrate dehydrogenase)
- SGCB (sarcoglycan beta)
- IFNA8 (interferon alpha 8)
- SYT10 (synaptotagmin 10)
- ZC3H13 (zinc finger CCCH-type containing 13)
- RABEP1 (rabaptin, RAB GTPase binding effector protein 1)
- MMP28 (matrix metallopeptidase 28)
- RPAP1 (RNA polymerase II associated protein 1)

Fitness decreased (110):
SATL1, ZBTB18, B3GNT2, FH, TRIM7, NONO, MARCO, SLC5A3, SKA2, OR51V1, ENAM, RUVBL1, KCNK10, ATRX, UBR5, FBN2, PDIA6, GTF2H2, JAG2, PTCH1, MYLK3, NAPEPLD, GTF2H2C_2, HLA-J, UGT2A1,
ADH6, SLC33A1, PIK3R1, RNH1, HLA-B, MRGPRF, RBP2, NUAK1, STK17A, ZNF781, HLA-H, CHD1, ANXA4, GTF2H2B, HOXA13, TCN2, EPS15L1, POU2F3, DDX19B, HLA-C, CHRFAM7A, BMP15, PAK2, LILRA4, HSDL2,
UBE2J1, SLC25A18, GPR143, SERPINA2, ERI1, PDS5B, TRIM17, HLA-G, IL26, SMARCA1, IL6R, PLXNA3, KIF16B, TAOK1, ACSL6, CDK13, HLA-DQA1, DRP2, PCDHA10, FRAT1, PON2, INSM2, PDCD1, OR2AK2, GZMH,
PRDM4, NAALAD2, AGPAT3, MICA, NCOA2, OPN1MW, TOM1, CHRNB2, MAPK1, SNAPIN, RAB19, GTF2H2C, TNFSF12, OPN1MW2, ZNF101, SLC27A6, LPAR3, PSME1, TEC, TMX3, PRKAR2A, LOC652119, ZBTB25, EGLN1, SLC37A1,
PLPP1, CCNK, COL13A1, MRM2, AXL, LPAR4, ZNF560, TXNDC17, ABCB5, HLA-A
